Gene set: PMC9035581-HEP4-6-1157-s002.docx-2-Supplementary Table S4 List Of Genes Differentially Expressed Between FOXS1-positive And -Negative HCC Cell Lines FOXS1
Species: Homo sapiens
Database: Enrichr library Rummagene transcription factors
Study: PMC9035581
Set type: gene sets mined from supplementary tables of open-access papers
Resource: https://rummagene.com/

Genes (357):
AMT, IFI27L1, CDHR2, NIPSNAP1, PLA2G2A, RAB26, CYP27A1, CAT, FGFR3, ZFPM2, ULBP1, LGALS1, CEP170, CX3CL1, PCSK6, CHPT1, NNMT, TMEM158, UGT2B15, AGFG2, CAPN2, TEK, SSUH2, ASGR1, UGT2B7,
ZDHHC11B, FGFR4, VTN, MYOF, SALL4, ARHGAP23, PSRC1, SLC2A3, FADS1, DHCR24, RHOU, AKAP6, TRIM64B, BCAR3, SERPINF2, DSP, ASNS, SCD, BCAM, TMEM129, HSD17B7, ACTN1, DYNLT2, ORMDL3, DPEP1,
TGFB2, LASP1, NAB1, ZFP90, IFI27L2, HIF1A, FOXA1, TRIM49B, AXL, GRTP1, LRRC1, HCLS1, ABAT, SELENOS, PSMD10, CCNE2, TTC39B, UGT2B4, C1S, ALDH3A1, TF, APOC2, A1CF, MANBA, GPAM,
GMCL2, CMTM4, UGT2B10, TMEM126B, ADH4, CYFIP2, TRIM49, SOWAHC, RAB18, FZD6, CEBPA, DHCR7, LMNA, CYP19A1, ESPN, SARDH, GLDC, ETV4, FZD2, PECR, RPN2, SINHCAF, FKBP10, CEACAM21, TRIM49D1,
LOXL2, WWP1, CFHR1, SLC2A2, SLC39A14, TRIM51, S100A6, NFKBIZ, DUSP9, PFKP, PIGF, MVD, ASS1, FHL1, P4HB, SLC25A33, CPA4, PAH, TMEM14C, DEGS1, HSP90B2P, CEBPG, NOMO3, UGT2B17, TMEM14EP,
FGG, PTP4A1, IGFBP7, PITRM1, ITIH2, HPD, IQGAP2, MAP7D3, NFIB, NFXL1, C5, SMARCA1, NDUFAB1, EFNA1, TMEM135, OPTN, GPX2, TRIM77, CORO1A, SLC9A6, CCR2, TRIM49C, FAM8A1, PFN2, CDA,
SPIN1, TFE3, ERBIN, FRMD6, DENND1B, DUSP6, MPST, TRIM64, RAB17, GREM1, CD44, COL6A3, PDXDC2P, HSD17B11, KLHDC2, ODAM, ARL3, ACP2, LTBP2, TST, BEX2, TOX2, GCM1, GDI1, LITAF,
TMEM14DP, DHRS3, SFN, MMD, MYL1, ASGR2, PLEC, PYGB, UGT1A1, NEK7, AMIGO2, ZDHHC11, AADAT, PDLIM7, SH3D19, ANXA4, FUT7, PLPP3, PTPN1, ULBP2, MKNK2, CEP55, AHSG, APOE, TRIM24,
NCK2, KCNK1, TMEM14B, MYLK, VOPP1, PDXDC1, FLNA, MSN, NF2, OAT, ATP1B1, MET, CITED2, IFI27, MRPS31, PLK2, MARVELD2, IL12RB1, MOSPD1, FCER2, GJB1, PTPRU, VWCE, SC5D, MYO5C,
UGT2B28, ASAP1, ABCC2, NIBAN1, SEMA4G, NDRG2, ADAM12, CD47, CNN1, TCEAL9, SERPINA6, PROC, TMEFF1, NKX2-8, CCN1, CREB3L3, ZNF880, PPME1, HSP90B1, ST6GALNAC2, ALDH6A1, SLC39A4, CXADR, AIDA, CYP51A1,
ITPKC, HSPB2, SSBP1, TCP11, AP1AR, RAB33B, MDK, ECI1, HAPSTR1, SLITRK6, TMTC4, OGFRL1, AKR1A1, HGD, MAL2, GPC3, KIFBP, DGCR8, FSTL1, TP53INP2, VIM, UBASH3B, TRIM64C, MTUS1, DCBLD2,
PDIA5, S100G, NRSN1, NOMO2, ARID3A, ETNK1, REEP6, RRAS, PROS1, FGB, NADK2, L3HYPDH, FXYD5, EMP3, CDCA2, TRIM51G, STARD10, G6PD, NRIP3, CFHR2, SPRY1, SLC11A2, TRIM49D2, MGST2, XBP1,
TRIM43B, GPR176, BEX1, MBL2, TRIM43, RTKN, SLC2A14, IDH1, F7, RPS6KA3, BAIAP2L2, WDR26, AFAP1, GMCL1, FZD4, UBC, CLN8, YIPF3, UHMK1, ARHGAP29, TSEN15, NOMO1, TUBB2A, RAB43, UGT2B11,
VAMP8, WDHD1, CTDSP1, POLR1D, GAMT, PICALM, RRAS2, AKR1B1, AGT, CPB2, QPRT, MAP7D1, VIL1, IGDCC3, GCH1, CERT1, DAXX, P3H4, OAF, MSRB1, NOTCH4, SERPINF1, HMGCS1, MSANTD3-TMEFF1, ARL6IP5,
GRB7, TMEM98, GNG11, BASP1, ULBP3, LEAP2, SERPINA1
